Pontastacus leptodactylus: curated Gene Ontology annotations
Source: UniProt-GOA
Evidence codes: IPI physical interaction

protein binding (molecular function, GO:0005515)
- Q52V24 (Peptidase S1 domain-containing protein): enables, IPI with UniProtKB:P00974 PMID:24034223
